Neoniphon argenteus: curated Gene Ontology annotations
Source: UniProt-GOA
Evidence codes: ISS sequence or structural similarity

11-cis retinal binding (molecular function, GO:0005502)
- rho (Rhodopsin): enables, ISS

G protein-coupled photoreceptor activity (molecular function, GO:0008020)
- rho: enables, ISS

membrane (cellular component, GO:0016020)
- rho: located in, ISS

photoreceptor disc membrane (cellular component, GO:0097381)
- rho: located in, ISS

plasma membrane (cellular component, GO:0005886)
- rho: located in, ISS

G protein-coupled opsin signaling pathway (biological process, GO:0016056)
- rho: involved in, ISS

absorption of visible light (biological process, GO:0016038)
- rho: involved in, ISS

transducin-mediated opsin signaling pathway (biological process, GO:0141190)
- rho: involved in, ISS
